tryptophan transport (GO:0015827)
Homo sapiens, miEAA, GO Annotations indirect mature

microRNAs (283):
hsa-miR-449b-3p, hsa-miR-1249-5p, hsa-miR-6820-5p, hsa-miR-4734, hsa-miR-4267, hsa-miR-300, hsa-miR-513b-3p, hsa-miR-7847-3p, hsa-miR-7160-5p, hsa-miR-6509-3p, hsa-miR-6870-5p, hsa-miR-29b-2-5p, hsa-miR-16-5p, hsa-miR-203b-3p, hsa-miR-6890-3p, hsa-miR-1264, hsa-miR-33b-5p, hsa-miR-588, hsa-miR-6734-5p, hsa-miR-4755-3p, hsa-miR-7106-5p, hsa-miR-6778-3p, hsa-miR-3139, hsa-miR-6499-3p, hsa-miR-1292-5p,
hsa-miR-4691-3p, hsa-miR-4725-3p, hsa-miR-3180-3p, hsa-miR-195-5p, hsa-miR-4704-3p, hsa-miR-6889-5p, hsa-miR-6791-3p, hsa-miR-504-3p, hsa-miR-132-5p, hsa-miR-6129, hsa-miR-3689d, hsa-miR-3689c, hsa-miR-6780b-5p, hsa-miR-383-3p, hsa-miR-4478, hsa-miR-5693, hsa-miR-6165, hsa-miR-6823-5p, hsa-miR-6882-3p, hsa-miR-4722-5p, hsa-miR-8052, hsa-miR-193a-3p, hsa-miR-6127, hsa-miR-6794-5p, hsa-miR-6797-5p,
hsa-miR-7160-3p, hsa-miR-4690-5p, hsa-miR-708-5p, hsa-miR-8068, hsa-miR-10a-5p, hsa-miR-205-3p, hsa-miR-619-5p, hsa-miR-1260b, hsa-miR-6728-5p, hsa-miR-6754-5p, hsa-miR-548p, hsa-miR-631, hsa-miR-6085, hsa-miR-3192-5p, hsa-miR-548ai, hsa-miR-484, hsa-miR-3202, hsa-miR-1285-3p, hsa-miR-181a-2-3p, hsa-miR-4481, hsa-miR-3173-3p, hsa-miR-4668-5p, hsa-miR-7-5p, hsa-miR-194-3p, hsa-miR-1295a,
hsa-miR-3937, hsa-miR-3148, hsa-miR-6755-5p, hsa-miR-6836-3p, hsa-miR-3180, hsa-miR-7155-3p, hsa-miR-574-5p, hsa-miR-3155b, hsa-miR-6512-3p, hsa-miR-4745-5p, hsa-miR-33a-5p, hsa-miR-3929, hsa-miR-5700, hsa-miR-3136-3p, hsa-miR-4516, hsa-miR-7515, hsa-miR-4709-5p, hsa-miR-5196-5p, hsa-miR-6891-5p, hsa-miR-3689a-3p, hsa-miR-5698, hsa-miR-3611, hsa-miR-6875-5p, hsa-miR-612, hsa-miR-4797-5p,
hsa-miR-3065-3p, hsa-miR-5703, hsa-miR-4697-3p, hsa-miR-4530, hsa-miR-3619-5p, hsa-miR-9500, hsa-miR-6851-5p, hsa-miR-4488, hsa-miR-3689b-3p, hsa-miR-24-1-5p, hsa-miR-4285, hsa-miR-381-3p, hsa-miR-4436a, hsa-miR-4435, hsa-miR-4728-5p, hsa-miR-15a-5p, hsa-miR-4781-5p, hsa-miR-548ba, hsa-miR-30c-5p, hsa-miR-4471, hsa-miR-650, hsa-miR-551b-5p, hsa-miR-6816-5p, hsa-miR-6860, hsa-miR-4644,
hsa-miR-6515-5p, hsa-miR-8059, hsa-miR-24-2-5p, hsa-miR-663a, hsa-miR-6821-5p, hsa-miR-6786-3p, hsa-miR-30d-5p, hsa-miR-6876-5p, hsa-miR-6785-5p, hsa-miR-3154, hsa-miR-4270, hsa-miR-6813-5p, hsa-miR-3133, hsa-miR-3612, hsa-miR-4443, hsa-miR-1273h-5p, hsa-miR-4723-5p, hsa-miR-6829-5p, hsa-miR-4260, hsa-miR-598-3p, hsa-miR-412-3p, hsa-miR-6773-5p, hsa-miR-532-3p, hsa-miR-3155a, hsa-miR-92a-3p,
hsa-miR-6779-5p, hsa-miR-6828-5p, hsa-miR-4510, hsa-miR-7851-3p, hsa-miR-586, hsa-miR-6883-5p, hsa-miR-6760-5p, hsa-miR-5195-5p, hsa-miR-6834-5p, hsa-miR-1237-5p, hsa-miR-4428, hsa-miR-3135a, hsa-miR-3187-3p, hsa-miR-4311, hsa-miR-487b-5p, hsa-miR-338-3p, hsa-miR-6762-3p, hsa-miR-4302, hsa-miR-7158-3p, hsa-miR-548c-3p, hsa-miR-296-3p, hsa-miR-7111-5p, hsa-miR-6853-5p, hsa-miR-873-5p, hsa-miR-487a-5p,
hsa-miR-126-3p, hsa-miR-5008-5p, hsa-miR-4441, hsa-miR-4716-3p, hsa-miR-7977, hsa-miR-4306, hsa-miR-6787-5p, hsa-miR-4475, hsa-miR-92b-5p, hsa-miR-604, hsa-miR-542-3p, hsa-miR-6506-5p, hsa-miR-2115-3p, hsa-miR-15b-5p, hsa-miR-6799-5p, hsa-miR-6854-5p, hsa-miR-4264, hsa-miR-4531, hsa-miR-6777-5p, hsa-miR-6130, hsa-miR-6731-5p, hsa-miR-665, hsa-miR-3196, hsa-miR-28-5p, hsa-miR-30a-5p,
hsa-miR-140-3p, hsa-miR-3911, hsa-miR-30b-3p, hsa-miR-3126-5p, hsa-miR-3661, hsa-miR-6844, hsa-miR-193b-3p, hsa-miR-8085, hsa-miR-6757-5p, hsa-miR-214-3p, hsa-miR-4749-5p, hsa-miR-1260a, hsa-miR-1255b-5p, hsa-miR-4697-5p, hsa-miR-485-5p, hsa-miR-671-5p, hsa-miR-5189-5p, hsa-miR-6781-5p, hsa-miR-3179, hsa-miR-4700-3p, hsa-miR-149-3p, hsa-miR-122-5p, hsa-miR-3199, hsa-miR-658, hsa-miR-6846-3p,
hsa-miR-4515, hsa-miR-6720-5p, hsa-miR-647, hsa-miR-185-3p, hsa-miR-1539, hsa-miR-548s, hsa-miR-5187-5p, hsa-miR-4650-5p, hsa-miR-185-5p, hsa-miR-30b-5p, hsa-miR-26b-5p, hsa-miR-4796-3p, hsa-miR-5186, hsa-miR-4711-5p, hsa-miR-4663, hsa-miR-296-5p, hsa-miR-186-5p, hsa-miR-4434, hsa-miR-769-5p, hsa-miR-6721-5p, hsa-miR-6884-5p, hsa-miR-6133, hsa-miR-4779, hsa-miR-548ag, hsa-miR-4747-5p,
hsa-miR-3189-3p, hsa-miR-4701-5p, hsa-miR-6829-3p, hsa-miR-3187-5p, hsa-miR-6825-5p, hsa-miR-22-3p, hsa-miR-3664-3p, hsa-miR-5584-5p, hsa-miR-6877-5p, hsa-miR-4476, hsa-miR-1255a, hsa-miR-765, hsa-miR-1224-3p, hsa-miR-761, hsa-miR-570-5p, hsa-miR-4271, hsa-miR-1227-5p, hsa-miR-626, hsa-miR-1226-5p, hsa-miR-6724-5p, hsa-miR-625-5p, hsa-miR-5000-3p, hsa-miR-5197-3p, hsa-miR-3934-3p, hsa-miR-1908-5p,
hsa-miR-4706, hsa-miR-3613-3p, hsa-miR-6780a-5p, hsa-miR-219b-5p, hsa-miR-30e-5p, hsa-miR-493-3p, hsa-miR-223-3p, hsa-miR-184
